Gene list: MED24
Species: Homo sapiens
Database: Harmonizome dataset NURSA Protein-Protein Interactions
Description: mediator complex subunit 24. This gene encodes a component of the mediator complex (also known as TRAP, SMCC, DRIP, or ARC), a transcriptional coactivator complex thought to be required for the expression of almost all genes. The mediator complex is recruited by transcriptional activators or nuclear receptors to induce gene expression, possibly by interacting with RNA polymerase II and promoting the formation of a transcriptional pre-initiation complex. Multiple transcript variants encoding different isoforms have been found for this gene. [provided by RefSeq, Jul 2008] (NCBI Entrez Gene Database, 9862)
Link: http://www.ncbi.nlm.nih.gov/gene/9862
Set type: interacting protein
Association: protein-protein associations by co-occurrence of proteins in complexes recovered using IP-MS
Measurement: protein complex by immuno-precipitation followed by mass spectrometry

Genes (16):
- MED17 (mediator complex subunit 17)
- MED23 (mediator complex subunit 23)
- SHCBP1 (SHC binding and spindle associated 1)
- MED4 (mediator complex subunit 4)
- MED12 (mediator complex subunit 12)
- MED27 (mediator complex subunit 27)
- MED14 (mediator complex subunit 14)
- MED8 (mediator complex subunit 8)
- MED13 (mediator complex subunit 13)
- ZSWIM8 (zinc finger SWIM-type containing 8)
- RBM12 (RNA binding motif protein 12)
- MAPRE3 (microtubule associated protein RP/EB family member 3)
- PRG4 (proteoglycan 4)
- MED1 (mediator complex subunit 1)
- MED15 (mediator complex subunit 15)
- MED30 (mediator complex subunit 30)
